Disease: spermatogenic failure 90
Species: Rattus norvegicus
Database: Alliance of Genome Resources disease annotations
Description: A spermatogenic failure characterized by asthenozoospermia that has material basis in homozygous or compound heterozygous mutation in the ARMC12 gene on chromosome 6p21.31.
Identifier: DOID:0070589
Synonyms: SPGF90
Parent terms: is a autosomal recessive disease; is a spermatogenic failure
Evidence codes: IEA electronic annotation

Associated genes (1):
- Armc12 (armadillo repeat containing 12): implicated via orthology, IEA based on ARMC12 (Hsa)
